SEP3 (K-box region and MADS-box transcription factor family protein) (part 1 of 2)
Arabidopsis thaliana, UniBind robust binding sites

Method: ChIP-seq peaks with a well-placed motif match, within 1000 bases of a transcription start site

Genes with a site, most supported first (4250):
SPL8, MAPKKK18, AT1G07040, SK41, XBCP3, AT1G10740, AT1G10745, AT1G12380, AT1G14580, KNATM, AT1G19330, AT1G05863, ATCSA-1, ABCC1, ICK5, AT1G56555, A/N-InvA, SARD1, AT1G75060, AT1G75070, AT1G75810, UNE2, AT2G19460, AT2G28320, KUP11,
LTP2, SNZ, AT2G39980, SHP2, AT2G44798, AGL20, AT3G01095, TMAC2, SEP2, S6K2, AT3G10040, ECT6, AT3G03475, MTO3, AT3G17400, AT3G18930, AT3G03805, AOC2, CLE27, CCB1, SRO4, CXE12, AT3G08230, AT3G52105, SHOT1,
CPL3, AT4G16545, CBF2, TAP38, ATH1, AT4G35840, AT4G09415, AT4G09445, FER1, AT5G01610, AT5G00785, VTE5, EMS1, APT5, AT5G13225, AGL15, AT5G19100, AT5G21280, RUP2, MIR169c, PME5, AT5G56980, AT5G58900, AT5G59540, AT5G66720,
sks17, AT5G09825, AT5G09835, ARV1, AT1G01320, AT1G01335, AT1G03730, CRY2, AT1G07175, AT1G08210, PHYA, RAV1, RABA6b, AT1G19835, GH9B5, AT1G20890, AT1G21738, AT1G21740, AT1G05727, AT1G22180, AT1G22460, AT1G22810, AT1G22830, AT1G23970, AT1G23985,
AT1G24530, ZFP7, TEM1, AT1G30600, EMB2279, AT1G32337, NAC014, AT1G33270, CIPK17, AT1G48330, AT1G07583, Y14, AT1G51520, AT1G67050, LOX6, U4.11p, TADA, AT1G69030, SUS6, AT1G73380, AT1G73390, STP14, AT1G77220, AT1G78170, MSL6,
AT1G78995, RECA1, AT1G79060, OPR3, HMG2, TET2, AT2G07245, NDL3, GRP2B, AT2G22955, AT2G22960, TAS1A, AT2G27402, AT2G28130, AT2G30600, AT2G08425, AT2G30960, ASP1, GRP23, MIR407, ABS2, ABI5, AtIPCS2, AT2G39865, ATG18C,
AT2G09355, AT2G09360, AT2G42365, AT2G43120, RAB6A, MTACP-1, HAM1, AT2G45460, SAP18, AT2G45685, PIP1B, AT2G46420, KCS13, AT3G06440, PAL4, AT3G11850, emb2742, HAC5, AT3G02785, AT3G13800, AT3G14220, AT3G02995, SWEET2, AT3G03075, XPL1,
AT3G03645, AT3G03655, AT3G03705, AT3G22104, AT3G04325, AT3G24670, SGF29a, AT3G27470, MYB110, EDS1, AT3G07985, CYP94B3, KICP-02, RHD4, FER, AT3G51670, GRF4, AP3, SETH3, AGL18, AT3G08925, BGLU16, AT3G61750, AT3G61755, CCT,
AT4G01460, AT4G11680, AT4G11690, TPPF, scpl20, AT4G14900, SVR7, AT4G16748, AT4G16750, AT4G17670, AT4G22860, AT4G07260, AT4G24370, AT4G24380, CBF1, RS40, RPS2, AT4G07535, PAP2, AT4G08585, AT4G08595, AT4G31960, AT4G32290, SHS1, UGT73B3,
AT4G34790, AT4G09125, LOG5, AT4G09145, TMT2, STY17, AT4G36970, MYB73, AT4G09555, NAGS2, AGL21, AT4G39040, BZS1, AT5G00805, AT5G03700, AT5G06130, AT5G07620, AT5G08520, AT5G10946, AT5G11900, SEP1, VDD, AT5G18005, AT5G04025, AT5G41380,
ATAUX2-11, AT5G06595, AT5G06615, AT5G44590, CYP707A3, AT5G46710, AT5G47330, QS, AT5G52660, FOLK, AT5G58930, CRCK1, AT5G59385, AT5G59390, UGT76E1, UGT76E2, AT5G59610, AT5G60710, TBL14, AT5G64030, PROPEP3, ACX2, AT5G65120, AT5G09365, AT5G09375,
AT5G09695, IDD1, SNRK2.3, ALC, AT5G67411, AT1G01540, FLA9, SHY2, AT1G04253, AT1G04430, TPR4, AT1G04540, TUA4, MYB13, BCAT-2, XTH33, STP1, AT1G11700, MAP70-4, CDPK1, MP, APS2, AT1G19930, AT1G21670, AT1G21835,
AT1G22540, ASB1, AT1G25422, BBX13, AT1G28060, AT1G30320, RBP47C, CXE5, MIR5636, TAS1B, AT1G51130, 4CL1, ILL5, AT1G07873, UBP1A, GolS2, BGLU6, NIK3, SNRK2.10, AT1G62660, AT1G62870, AT1G08653, AT1G64140, ENODL8, BDG1,
YSL7, ABO3, AT1G67900, AT1G08997, AT1G68580, RPK1, AT1G09173, AT1G09177, CLE17, AT1G70944, MYBL2, AT1G09293, AT1G72210, AT1G72410, AT1G09327, AT1G72600, AT1G74330, AT1G75510, PRAF1, NADK3, SGR5, AT2G03280, AT2G03290, COAD, AT2G21120,
SVP, AT2G22820, AT2G07850, AT2G25460, AT2G26100, AT2G26160, CYP711A1, RAP2.7, GUN1, AT2G33830, AT2G35850, AT2G36600, HTA8, AT2G38820, KT2, AT2G09215, EEL, AT2G09285, TFIIB, AT2G09445, ARL, CYP86A8, AT2G09715, AT2G09845, MIR403,
EIN4, AT3G04960, NF-YA2, AT3G01765, AT3G01775, SFR2, AT3G06880, AT3G06890, COL9, AT3G07760, AT3G10720, FLR1, AT3G12930, ECT5, ABCC3, AT3G14380, AT3G14870, DJ1A, AT3G15578, PIFI, FAD5, AT3G03225, AAE7, AT3G17940, AT3G17950,
RBP47B, KRP6, AT3G19274, AT3G03905, NTMC2T5.2, PRP40C, ING1, AT3G24020, AT3G25715, AT3G05045, TCP20, GATL10, MYB30, AT3G06325, AT3G41761, PHOT1, AT3G48060, AT3G48980, HR1, AT3G51980, AT3G51990, PAS1, AT3G54210, SCR, AT3G54470,
AT3G08425, AT3G54790, AT3G54800, BZIP49, AGL16, SHP1, MEE44, KEA2, FRI, AT4G03875, NFU1, AT4G02715, AT4G02725, XTH9, AT4G04630, CYP706A5, AT4G17098, ERF6, AT4G19380, AT4G06880, B70, SRF8, AT4G22990, WRKY53, GRF8,
AT4G28330, AT4G29930, BAK1, AT4G33440, BCA5, ABF3, ALDH3F1, AT4G38480, CYP96A12, AT5G03110, AT5G03330, AT5G03668, HB51, MIR172b, AT5G05190, TCP11, AT5G08770, AT5G08780, AT5G11420, AT5G12930, AT5G13100, AT5G13400, BNQ2, AT5G15340, COL1,
AT5G15853, AT5G02485, AT5G17760, AT5G19440, DIN10, AT5G21940, SCPL34, AT5G03755, ZFP3, DPD1, TSBtype2, AT5G05895, AT5G40540, AT5G41110, SPL2, KCS20, AT5G07015, AT5G47635, NF-YB2, AT5G47800, BBX8, AT5G49350, AT5G50860, AT5G07845, AT5G07995,
AT5G57570, AT5G57720, RHL41, AT5G61590, AT5G62560, RAC10, MUM2, AT5G64550, AT5G65030, HFR1, AT1G02350, AT1G02610, AT1G03165, AT1G04173, AT1G04780, STO, AT1G06045, AT1G04453, ARA-2, TPS7, SMO2-1, AT1G04597, APK1A, AT1G07650, AT1G09160,
AT1G09500, AT1G04813, AT1G10657, FD1, AT1G11390, PYM, GLX1, ARK3, AT1G12460, UGE1, DET3, AT1G04987, CYP71B2, BPC2, AT1G15120, AT1G15670, WAKL4, ARR7, UGT85A5, AT1G05857, AT1G24145, AT1G24267, AT1G24270, CLE43, AT1G26790,
AT1G26795, AT1G29140, PUT2, AT1G32460, AT1G32650, AT1G47330, AT1G47530, DHNAT1, BBX17, AT1G49230, AT1G49500, RBP47A, AT1G07573, SCL3, AT1G52000, AT1G07947, BRX-LIKE3, AT1G54410, AT1G54420, BCDH BETA1, AT1G55917, SERAT2;1, AT1G56660, AT1G56680, RXF26,
ACO2, AT1G64760, PnsB2, G-TMT, CBSX6, AT1G67530, KCR1, AT1G08983, AT1G68780, AGO7, FH8, AT1G70280, TIFY7, AT1G71695, AT1G71866, AT1G72500, CKL2, MIR159a, UGT89B1, SS2, AT1G09433, AT1G74300, AT1G75000, AT1G76170, AT1G09733,
NAC032, AT1G77500, AT1G77932, RHA2B, SOS1, AT2G04570, MAK10, AT2G11005, AT2G16760, PHT3;3, AT2G17880, AT2G19210, LCV1, RPT2b, AT2G07445, MEE3, RIBA2, AT2G22530, AT2G22760, SNG1, AT2G07855, scpl10, GH3.3, AT2G24800, RR12,
AT2G26730, AT2G08355, AT2G08395, AT2G08400, AT2G30530, AT2G30990, AT2G31820, SOBIR1, AT2G33585, CRL1, AT2G34186, AT2G34190, CLE42, AT2G08795, AT2G36770, GAMMA-TIP, RIP2, AT2G08920, AT2G09050, ABCB6, AT2G42885, AT2G09545, AT2G44800, AT2G45135, AT2G09620,
AT2G09630, AT2G09635, TRM13, AT2G46100, AT2G46455, AT2G46460, NF-YB5, AT2G48030, AT3G03620, AT3G03770, AT3G04000, NAC046, AT3G04140, AT3G04500, LSH2, IAA16, WNK1, AT3G05500, AT3G06130, AT3G06760, LCR43, AT3G07790, AT3G09000, CCR1, AT3G02265,
AT3G10990, AT3G11000, AT3G11420, AT3G11580, AT3G13898, AT3G15530, JR1, MPPalpha, AT3G18250, ATCAD4, HAT3.1, AT3G19540, AT3G03825, AT3G19680, AT3G21330, AT3G22142, IAA2, SUP, AT3G23480, AT3G23740, AT3G24840, AT3G25716, AOC1, MIR169j, AT3G05305,
KLCR2, MIR5642a, UGT76E12, AT3G46666, AT3G46668, AT3G47800, BT2, MIR8167c, AT3G08200, CAX3, ABCG19, UBC14, AT3G56200, AT3G57020, BG1, AT3G57280, AT3G08905, AT3G57800, SCE1, SPL15, TRM7, AT3G59440, AT3G60070, AT3G60075, AT3G60080,
AT3G09355, AT3G60110, UCC3, AT3G60290, SLD1, AT3G61950, MYB11, AT3G62615, GBF2, AT4G01130, AT4G02480, IDD12, AT4G04235, CRK36, AT4G05605, EXO, FBH2, AT4G10390, PDS3, RHF1A, emb2739, AT4G14720, AT4G14740, AT4G06400, UMAMIT8,
TIP2;2, AT4G17360, AT4G17370, AT4G17765, AT4G17810, MYC4, AGD8, AT4G18280, AT4G06945, AT4G06950, AT4G21870, AT4G21880, AT4G22730, CRK12, AT4G07245, CIL, AT4G26130, AT4G07805, AT4G27870, HAE, RIC7, AT4G29610, VEL1, WRKY32, AT4G30940,
AT4G31340, AT4G33130, AT4G33140, AT4G33625, EX1, OST1, AT4G08955, AT4G34770, RKD5, MEE69, CYP81D5, KAI2, AT4G37480, XTH7, PLC1, GRP2, LAC8, AIRP2, PCS1, iqd2, AT5G03285, RAB8C, GYRB2, GLU1, AT5G01115,
AT5G05800, ATL43, AT5G06060, AT5G01275, AT5G07710, MIR166d, AGP15, AT5G12890, AT5G02015, CRN, AT5G02085, AT5G14230, RGLG2, NAC085, AT5G14495, NRT2.7, AT5G14710, AT5G16170, AT5G17460, CBR, SAUR24, AT5G18460, AT5G02955, AT5G19290, AT5G19510,
PEL3, AT5G24010, AT5G04125, GATA12, LSH1, AT5G28491, AT5G41050, AT5G41060, AT5G41390, HB27, MIR168b, AT5G45950, AT5G06880, AT5G47180, ERF2, AT5G48385, SDHAF2, AT5G51110, PABN1, RGF5, HDG7, LTI78, AT5G52430, AT5G52950, AT5G52960,
SPDS3, AT5G53900, AT5G08195, AT5G08215, THI1, AT5G55180, AT5G08465, AT5G08475, AT5G56350, AT5G08495, AT5G08515, AT5G08525, AT5G57960, AT5G57970, ROS3, PHOT2, AT5G61090, AT5G61412, HCA2, AT5G63375, XYP1, AT5G64090, NPH3, CESA6, AT5G65340,
AT5G65910, AT5G67350, SPPL4, AT1G01830, AT1G02070, CER1, AT1G02590, AT1G02830, SR34, PSAD-2, AT1G03180, ATDUF1, DBE1, AT1G04320, CLE20, CVP2, AT1G05550, CALS1, AT1G04407, AT1G05710, AT1G05790, AT1G06100, AT1G07210, AT1G07270, HAI2,
AT1G07520, AT1G07680, VPS41, AT1G08270, AT1G08280, TGA9, THA1, AT1G04673, AT1G09520, AT1G09812, WLIM1, MPK1, AT1G10610, AT1G11370, AT1G11670, AT1G12150, AT1G12160, PEPKR1, CYP71B7, AT1G13410, AT1G13760, RUS3, SNAP30, AT1G05073, AT1G05103,
AT1G05107, AT1G14890, AT1G17360, LOX3, AT1G05373, AT1G05377, AT1G18415, AT1G18430, AT1G18440, MIF3, CAT3, AT1G21050, AT1G21380, AT1G21400, AT1G21420, YUC11, AT1G21510, AT1G22060, AT1G22065, AT1G23710, SPDS1, AT1G25400, AT1G05963, MYB117, ABCB14,
ERF12, AT1G28570, COR314-TM2, GA2OX2, LBD4, BRX, AT1G06533, KAN2, AT1G33170, AT1G34200, AT1G35780, AT1G45010, AT1G07323, AT1G47610, AT1G48070, AT1G48080, AT1G07467, RACK1B_AT, PEX3, MIR157d, ABF1, AT1G49730, PUB26, AT1G50060, AT1G52155,
AT1G53220, AT1G53430, AT1G53760, AT1G54740, FRUCT5, LAS, AT1G55805, UKL3, SVB, AT1G56700, AT1G61667, NOGC1, AT1G08533, AT1G63740, AT1G63950, CYP89A2, SAG24, PMI2, AT1G66850, SNC4, ABA4, AT1G67480, ANN5, IAR1, AT1G09047,
AT1G69570, NRT1.7, TBL27, AT1G09197, AT1G70780, AT1G71110, AT1G72420, AT1G09333, TRFL6, AT1G09337, AT1G73120, AT1G73130, MKK9, MPK15, MYB95, BLH11, AT1G75530, OPR1, GT2, AT1G77910, AT1G78865, UBC35, AT1G79980, AT1G79985, AT1G80280,
AT1G80290, TPR1, AT1G80500, PAP1, AT2G01210, AT2G01220, AT2G03905, BPC1, AL6, AT2G04465, UPS2, AT2G03750, SOT12, SERK4, AT2G06635, AT2G16870, MCA2, AT2G18193, GUT15, AT2G18940, HPT1, AT2G20320, AT2G21210, AT2G07375, AT2G07385,
XK-1, AT2G21380, ACS4, CYP96A1, WRKY15, AT2G07975, AT2G07985, AT2G24550, KT1, AT2G27500, AT2G08210, BLH8, CPN60A, AT2G08215, AT2G28870, UGT87A2, WRKY25, TCL2, AT2G30480, RPT2, ERF15, AT2G31730, AT2G08525, ARASP, PKT3,
AT2G33350, BUBR1, GALS1, AT2G08630, SPL3, AT2G34050, AT2G34060, AT2G34330, AT2G35637, CSLA07, OWL1, AT2G36030, AT2G36350, RS2Z33, AT2G37362, AT2G08870, ZAT11, RLK, TBL15, AT2G38000, AT2G38550, PIP2E, AT2G09010, MIR160a, BIK1,
AT2G09065, AT2G09090, LHCB4.3, AT2G09140, AT2G40270, ASG8, AT2G40480, DPE2, CAMBP25, AT2G09295, AT2G41820, AT2G42420, AT2G42730, RPL16A, PIF4, AT2G43540, AT2G43550, AT2G43795, AT2G09535, AT2G44660, ASG3, GAE4, AT2G45730, PEX11D, GBF3,
CNGC12, DAG2, AT2G46810, AT3G01310, AT3G03270, AT3G03272, ECT1, RBK2, RAD9, AT3G01665, AT3G01675, AT3G05770, LACS6, AT3G05975, AT3G01815, RWA2, AT3G06570, AT3G01965, AT3G07460, PEX13, AT3G07565, AT3G08030, AT3G08636, AT3G08640, AT3G10015,
AT3G02285, PAP16, CAT7, AT3G10770, AT3G10780, AT3G12190, RBR1, AT3G12290, AT3G12345, AT3G12350, AT3G12710, AT3G13040, NiaP, PUT4, ABCE1, AT3G13650, NF-YA6, AT3G02825, SPA3, AT3G15359, AT3G03155, AT3G15610, AT3G17120, AT3G17640, AT3G18230,
AT3G19970, HYR1, LCR42, EDA6, AT3G23750, GAE6, AT3G23930, AT3G24420, TRM34, AT3G04795, AFH1, AT3G26670, SNM1, AT3G26750, AT3G05095, AT3G27770, SWEET4, AT3G28040, MIF2, AFP3, AT3G30345, NIT1, AT3G44450, AT3G07045, LOX2,
DOF6, AT3G45638, ZAT7, AT3G46600, MYB94, AT3G48760, iqd21, AT3G49550, AT3G49630, AT3G49790, AT3G49796, AT3G49950, AT3G50790, AT3G50800, AT3G51400, AT3G51720, CAM9, AT3G51950, AT3G52285, IQD3, PUB22, MDAR1, FBA8, AT3G53140, RIP3,
AT3G53960, GR, AT3G55140, AT3G55710, AT3G56060, HIT3, AT3G08815, AT3G57540, AT3G57810, AT3G09065, AT3G58690, AT3G58770, AT3G09155, AT3G58830, AT3G09315, SPL12, AT3G09365, AT3G60510, HDG1, AT3G61545, AT3G61550, AT3G62270, AT3G62990, EDL3, AT3G63070,
OEP6, FAP1, HAM3, UMAMIT30, AT4G02420, AOP1, RBP-DR1, DFL2, AT4G03410, MIR447c, MEE51, PUX4, CRK40, AT4G05365, AT4G05375, AT4G05385, AT4G09035, AT4G09160, MES12, AT4G09920, AT4G11550, SKU5, AT4G12690, SBP1, IBR10,
AT4G14620, AT4G06280, BAM5, AT4G16040, FCA, AT4G06390, AT4G06425, AT4G16970, AT4G16980, PYR1, AT4G06825, ERD3, AT4G21745, AT4G21926, CPK15, PRXR1, AT4G21970, sks4, AT4G22233, AT4G22235, AGL19, CSLG3, TRE1, YSL1, AGL24,
AT4G25260, PUM6, AT4G25885, AT4G26120, FIM1, AR192, AT4G26790, AT4G27875, AT4G27880, SLAH2, AT4G27980, AT4G07975, AT4G28080, AT4G28703, AT4G28790, AT4G29030, AT4G08065, AT4G30410, AT4G08355, AT4G30790, AT4G32480, PC-MYB1, AT4G32930, AT4G33565, KCS16,
SQS2, AT4G34760, AT4G34780, BSK1, CYCB2;2, AT4G35750, AT4G35910, FAH1, AT4G36700, AT4G37235, PCK1, AT4G38640, AT4G38650, AT4G38932, AT4G38940, CAD9, AT4G09855, AT4G39795, mSFC1, AT5G01365, AT5G00795, AT5G00800, OFP1, AT5G00875, AT5G02760,
HSFA3, SDP1, AT5G04760, DPA4, AT5G06660, BON2, AT5G07380, AT5G07580, AT5G07770, AT5G01585, AT5G09850, THO1, PROPEP5, TGA4, AT5G10150, RING1, AT5G10740, AT5G10745, AT5G10965, WIT1, AT5G01995, IQD11, AT5G13590, PAO1, AT5G13770,
AT5G13950, SUVH4, AT5G02155, AT5G14120, AT5G14210, AT5G02265, SK13, CA2, FDH, AT5G15050, AT5G02455, AT5G17847, AT5G17850, AT5G18650, AT5G19170, AT5G21950, AT5G22430, TT16, AT5G23340, AT5G23610, FRO4, AT5G24155, CYP714A1, AT5G24990, AT5G03935,
AT5G25580, AT5G26731, AT5G27220, RECQSIM, AT5G36960, ARF8, GSR 1, AT5G38610, AT5G39080, PRE1, AUG6, AT5G41071, GDPD2, GL3, AT5G41800, SCP2, AT5G42895, AT5G44090, AT5G45960, AT5G06785, KAT1, BSK2, AT5G46730, AT5G46770, AT5G06935,
AT5G47060, AT5G07005, AT5G47380, AT5G47610, AT5G48540, AT5G48790, ATSDI1, AT5G48970, AT5G48980, AT5G49100, AT5G49110, AT5G49138, AT5G49170, GH9A1, FRO6, AT5G50090, AT5G50360, AT5G50361, ATTPPA, AT5G51560, AT5G07805, HCF106, SCL8, AT5G53220, RAT5,
AT5G55530, AT5G08575, PUM12, AT5G56880, AT5G57100, AT5G57330, AIL5, AT5G57650, AT5G57655, AT5G08745, AT5G08755, AT5G08775, P1R1, WNK4, PSY1, AT5G58660, COPT1, AT5G59740, RIBA3, AT5G60580, ABCF1, MYB28, ACHT5, IQD23, AGL42,
CDF1, AT5G09130, FP3, MIR166g, UVR8, AT5G09200, AT5G09205, XND1, CMPG2, GCL1, AT5G65490, AT5G65495, bHLH093, DAR7, AT5G09705, AT5G09785, HEC1, AT1G03987, LEA14, AT1G04047, AT1G02180, AT1G02190, AT1G03230, AT1G03590, PSB27,
TPR2, AT1G04243, AT1G04500, AT1G04945, AT1G05150, AT1G04337, GLR3.4, AT1G05270, AT1G05540, AT1G05562, AT1G04447, AT1G06360, OFP4, AT1G06923, LSH6, ECA4, AT1G07760, AT1G07885, APX1, GATA10, AT1G08005, LIG1, BSL2, AT1G08645, AT1G04677,
AT1G04683, SRC2, AT1G04687, AT1G09250, AT1G09480, AT1G09600, iPGAM1, AT1G04753, AT1G10120, AT1G10225, AT1G10588, MLO4, AT1G11010, AT1G11020, SYP125, XTH8, AT1G11550, AT1G11560, AT1G11850, AT1G12845, AT1G13195, AT1G13230, AT1G04997, GATL3, AT1G13390,
PGL1, AFP2, WRKY4, AT1G14210, AT1G14260, HB31, AT1G14600, DECOY, AT1G14686, HB32, PAP3, TTA1, AT1G15270, AT1G15280, AT1G15370, AT1G05183, AT1G05197, TPL, AT1G16705, HCF173, AT1G16750, AT1G16840, GSTU26, PEPC1, AT1G17744,
EPR1, RBL12, AT1G18990, AT1G19110, AT1G05473, JAZ1, AT1G05477, AT1G20100, AT1G20110, ATSBT5.2, AT1G20170, SMT2, AT1G20540, HMGB3, XCP2, EXT3, AT1G21313, AT1G05663, AT1G05667, U6atac2, emb2170, AT1G21520, AT1G05707, AT1G22882, LPR1,
MDP40, AT1G23330, AT1G05807, AT1G05813, AT1G23390, TPS9, U5.5, LGT9, AT1G24650, MYB116, BBX15, DCP5, AT1G26200, AT1G05987, AT1G26208, AT1G26270, AT1G26590, AT1G26762, EXPA10, AT1G27190, AT1G27330, SPL11, SAT32, AT1G28000, AT1G28135,
SOT7, ARAB-1, NUDX15, AT1G29000, SAUR63, AT1G29980, DLAH, PSAK, AT1G30730, AT1G06393, AT1G06403, KUP10, AGO3, ROPGEF14, AT1G32090, AT1G32120, AT1G06527, GulLO1, AT1G32740, CYP76C6, ANNAT1, MCT1, PMI1, AT1G43765, AT1G44830,
HSFB4, AT1G47900, AT1G48953, AT1G48960, AT1G49225, AT1G49520, AT1G49640, PRK5, FBH3, AT1G07733, AT1G07737, AT1G07743, AT1G51400, AT1G51402, AT1G51440, AT1G51745, AT1G51790, IAA18, AT1G53200, AT1G53210, MUM4, PME1, AT1G54120, NAC020, NEK1,
AT1G54520, AT1G54610, AT1G08037, PLDEPSILON, PRA7, AT1G55270, DEK1, BRL1, AT1G56230, AT1G58110, AT1G59910, AT1G60160, emb1220, AT1G60590, AT1G61170, BGLU45, AT1G63130, UGE3, AT1G63295, BSK7, EGL3, AT1G63820, AT1G63830, MGL, TUA1,
AT1G65690, AT1G65830, AT1G08797, GAD2, MIR163, LIG6, AT1G08847, AT1G66900, HPR, IDD14, MYB62, AT1G68400, BBX14, CRF10, AT1G68570, AT1G09037, ACR4, AT1G09043, PDCB4, WRKY57, AT1G69580, AT1G09183, AT1G70430, AT1G09217, AT1G71020,
AT1G71710, AT1G71828, SERK1, AT1G09277, AT1G09283, FUT13, AT1G72430, LOX4, GER1, AT1G72620, AT1G72700, AT1G09343, AT1G72920, AT1G09353, AT1G72940, AT1G73480, AT1G73530, NUDT21, AT1G73760, AT1G73770, BEE3, BBX16, AT1G73940, TRM4, GASA6,
AT1G74675, PTAC2, AT1G74860, AT1G74910, PR5, AT1G75880, AT1G09607, MIR394b, AT1G76660, TLP1, AT1G77280, AT1G77600, AT1G77880, SULTR1;2, AT1G09773, AT1G78040, PUM7, AT1G78420, TBL42, AT1G78850, BRG2, CYP79C1, AT1G79630, AT1G80640, AT2G01008,
MIR5642b, PFS2, AT2G01913, AT2G02060, AT2G03040, SEP4, AT2G04645, AT2G03965, AT2G04885, GRP-3, AT2G07738, AT2G07795, AT2G10553, AT2G11270, NF-YB7, APK, AT2G15580, AT2G15830, THY-1, AT2G16380, AT2G06695, AT2G16586, AT2G16660, AT2G06835, AT2G06855,
AT2G06865, AT2G17295, AT2G17300, AT2G17530, PPa2, AT2G18240, HBI1, AT2G18969, CDA1, AT2G20250, PSAE-2, AT2G20280, LLG2, AT2G20710, MIR779, AT2G22650, AT2G22660, MIR405a, IAA8, AT2G23680, AT2G24700, AT2G24810, ENODL14, MIR156a, PYL2,
AT2G27090, SE, ATCOAE, AGO5, AT2G28140, AT2G29290, AT2G29340, GSTU5, AT2G29452, AT2G31800, AT2G31810, AT2G32110, KAO2, AT2G32520, CSLB03, AT2G33170, AT2G33205, AT2G33320, AT2G33510, AT2G08620, AT2G08625, AT2G33780, AT2G34200, AT2G08665, AT2G35310,
AT2G35612, AT2G08760, AT2G08765, AT2G35744, AT2G35747, PUB23, OFP15, AT2G36320, AT2G08790, ABCG34, FBA6, SWC2, AT2G36860, AT2G37050, AT2G37100, AT2G37140, AT2G37950, PHT4;2, AT2G08945, AT2G08950, MIR390a, AT2G38370, AT2G38465, WRKY33, AT2G08970,
AT2G38600, AT2G39170, AT2G39410, TAS1C, AT2G09060, EXPA4, AT2G40008, AT2G09235, CRK1, AT2G09240, SSL2, BOP2, AT2G41550, AT2G41870, AT2G42290, AT2G42300, AT2G42320, AT2G09370, AT2G42330, COR15B, COR15A, AT2G42550, TTL3, PPC2, AT2G09380,
MAX2, AT2G09395, AT2G42690, AT2G42700, AT2G43390, ETFQO, AT2G43800, UGT74F2, HOL2, AT2G43930, AT2G44120, AT2G44730, AT2G44735, HB4, AT2G45590, AGL6, AT2G45850, AT2G46000, BRM, AT2G46140, CNGC3, AT2G09730, AT2G09735, AT2G46600, AT2G09760,
CYP709B2, AT2G46995, AT2G47200, AT2G47210, AT2G47480, AT2G47485, AT2G09935, AT2G47560, AT2G47630, AT2G47890, AT3G01005, AT3G01360, CFM2, AT3G01490, AT3G01516, PPT2, AT3G01560, AT3G02500, AT3G03170, AT3G03210, UNE7, SEC, LTL1, AT3G04470, TIM23-3,
AT3G01735, AT3G05730, AT3G01795, RCI2A, AT3G05910, AT3G05936, LUL4, AT3G06145, AT3G06150, AT3G06160, AT3G06220, MKK8, MYB108, AT3G01855, AT3G06590, PRMT4B, AT3G07270, AT3G07710, AT3G07720, AT3G02205, AT3G09440, EXO70H4, IQD1, AT3G10020, AT3G10300,
NAC050, ASD1, MIR158a, AT3G10750, UGT76B1, AT3G02425, AT3G11490, AT3G12460, AT3G02655, AT3G13130, AT3G13180, AT3G13190, AT3G13670, IDD11, AT3G13820, AT3G14060, AT3G02845, AT3G14185, AT3G14190, AT3G14330, AT3G14340, AT3G14430, CYP72A7, MSL5, AT3G03035,
AT3G03045, AT3G15640, AT3G15710, AT3G15770, AT3G15860, AT3G15870, AT3G03285, AT3G03295, AT3G16370, AT3G03335, AT3G16560, TOC120, AT3G03375, RR1, AT3G03455, DRM3, IAA31, JAZ3, AT3G18020, AT3G03605, AT3G18050, AT3G03615, BGLU44, MOS4, AT3G18330,
MSH2, BRC1, AT3G19500, AT3G19508, ZF2, BUB3.1, AT3G20260, AT3G20270, BBX31, AT3G22410, AT3G23080, RLP37, AT3G23460, AT3G04585, AT3G23650, AT3G23910, BAM1, GATA1, AT3G24150, PMP, PERK1, CYP71B20, AT3G26440, AT3G26512, AT3G27416,
AT3G27420, AT3G27870, AT3G05375, AT3G06565, CAM7, AT3G44170, PTAC16, PHS2, ftsh7, AT3G47560, AT3G47570, TCP14, SUO, AT3G48200, MIR861, CYP71A24, AT3G48790, AT3G48970, AT3G49142, AT3G49150, AT3G49650, AT3G49820, AT3G49930, AT3G50020, AT3G50270,
AT3G50280, AT3G50350, AT3G50560, COR413-PM2, BCS1, AT3G51130, AT3G51290, ETO1, AT3G51930, SEX4, AT3G52480, AT3G52920, AT3G53360, AT3G53380, AT3G53390, RAB8, AT3G53611, PIP2;5, SMZ, AT3G08585, U5.1*, AT3G55890, SZF1, WRKY70, FAR6,
AT3G56880, AT3G57010, AT3G57370, AT3G57380, VLN3, AT3G08965, AT3G57680, AGP23, AT3G57700, U2.3, AT3G57880, AT3G58060, CSY2, AT3G58760, AT3G09185, PIL6, AT3G60200, ATL4, AT3G60580, TTN1, AT3G60750, RRP41, AT3G61690, MIR166b, AT3G61898
